mitochondrial DNA depletion syndrome 8A
Homo sapiens, Rat Genome Database disease ontology annotations

A mitochondrial DNA depletion syndrome that is characterized by neonatal hypotonia, lactic acidosis, and neurologic deterioration, and has material basis in autosomal recessive inheritance of homozygous or compound heterozygous mutation in the ribonucleotide reductase regulatory TP53 inducible subunit M2B gene on chromosome 8q22.

Identifier: DOID:0080127
Synonyms: mitochondrial DNA depletion syndrome 8A (encephalomyopathic type with renal tubulopathy); mitochondrial DNA depletion syndrome, encephalomyopathic form, with renal tubulopathy, autosomal recessive; mitochondrial myopathy with sensorimotor polyneuropathy, ophthalmoplegia, and pseudo-obstruction; mitochondrial neurogastrointestinal encephalopathy disease; mitochondrial neurogastrointestinal encephalopathy syndrome; MNGIE Disease
Parent terms: is a autosomal recessive disease; is a intestinal pseudo-obstruction; is a syndrome; is a mitochondrial encephalomyopathy; is a Mitochondrial DNA Depletion Syndrome, MNGIE Type
Evidence codes: IAGP association of genotype and phenotype

Genes annotated directly (8):
- LOC130067861: IAGP from ClinVar
- LOC130067862: IAGP from ClinVar
- MT-TW (mitochondrially encoded tRNA tryptophan): IAGP from ClinVar PMID:15054399
- NCAPH2 (non-SMC condensin II complex subunit H2): IAGP from ClinVar PMID:23643385
- POLG (DNA polymerase gamma, catalytic subunit): IAGP from ClinVar PMID:11555352; IAGP from ClinVar PMID:12210792; IAGP from ClinVar PMID:14745080; 11 more
- RRM2B (ribonucleotide reductase regulatory TP53 inducible subunit M2B): IAGP from ClinVar; IAGP from OMIM; IAGP from ClinVar PMID:06; 13 more
- SCO2 (synthesis of cytochrome C oxidase 2): IAGP from ClinVar
- TYMP (thymidine phosphorylase): IAGP from ClinVar; IAGP from ClinVar PMID:10852545; IAGP from ClinVar PMID:14720311; 3 more
